# METTL21A

Organism: Homo sapiens
Source: miEAA, NPInter mature

microRNAs (14):
- hsa-miR-1251-5p
- hsa-miR-129-5p
- hsa-miR-155-3p
- hsa-miR-186-3p
- hsa-miR-205-5p
- hsa-miR-33a-3p
- hsa-miR-33b-3p
- hsa-miR-340-5p
- hsa-miR-369-3p
- hsa-miR-374a-3p
- hsa-miR-374b-3p
- hsa-miR-452-3p
- hsa-miR-4676-3p
- hsa-miR-892c-3p
